# Benign Neoplasm Of Bladder

Organism: Homo sapiens
Source: Harmonizome dataset DisGeNET Gene-Disease Associations
Set type: disease
Association: gene-disease associations curated from genetic association studies
Measurement: genetic association by data aggregation from genome-wide association and other genetic association studies

Genes (15):
ATM ERBB3 ERCC2 FANCC FGFR3 HRAS KDM6A MDM4 MTOR NOTCH1 NOTCH2 RB1 STAG2 TBL1XR1 TSC1

Link: https://www.disgenet.org/browser/0/1/0/C0154017
